# increased KLRG1-positive CD4-positive, CD25-positive, alpha-beta regulatory T cell number

Organism: Mus musculus
Source: Mouse Genome Informatics, Mammalian Phenotype annotations of single-gene genotypes

increase in the number of KLRG1+ CD4+, CD25+, alpha-beta regulatory T cell number positive for KLRG1, a marker associated with activation

Genes whose perturbation gives this phenotype (7):
- Arhgef1 (Rho guanine nucleotide exchange factor 1): Arhgef1<tm1a(EUCOMM)Wtsi>/Arhgef1<tm1a(EUCOMM)Wtsi>
- Arpc1b (actin related protein 2/3 complex, subunit 1B): Arpc1b<tm1a(EUCOMM)Wtsi>/Arpc1b<tm1a(EUCOMM)Wtsi>
- Bach2 (BTB and CNC homology, basic leucine zipper transcription factor 2): Bach2<tm1a(EUCOMM)Wtsi>/Bach2<tm1a(EUCOMM)Wtsi>
- Cog6 (component of oligomeric golgi complex 6): Cog6<tm1a(EUCOMM)Wtsi>/Cog6<tm1a(EUCOMM)Wtsi>
- Dph6 (diphthamine biosynthesis 6): Dph6<tm1a(KOMP)Wtsi>/Dph6<tm1a(KOMP)Wtsi>
- Il27 (interleukin 27): Il27<tm1b(EUCOMM)Wtsi>/Il27<tm1b(EUCOMM)Wtsi>
- Sik3 (SIK family kinase 3): Sik3<tm1a(EUCOMM)Hmgu>/Sik3<tm1a(EUCOMM)Hmgu>

Identifier: MP:0013433
Parent terms: is a increased CD4-positive, CD25-positive, alpha-beta regulatory T cell number; is a abnormal KLRG1-positive CD4-positive, CD25-positive, alpha-beta regulatory T cell number
